Curated Gene Ontology annotations of one organism
Evidence codes: ISS sequence or structural similarity

mitochondrial inner membrane (cellular component, GO:0005743)
- COX2 (Cytochrome c oxidase subunit 2): located in, ISS

cytochrome-c oxidase activity (molecular function, GO:0004129)
- COX2: enables, ISS

Organism: Brettanomyces custersianus
